Organism: Homo sapiens
Source: miEAA, GO Annotations indirect mature

microRNAs (64):
- hsa-miR-1-3p
- hsa-miR-10a-5p
- hsa-miR-1292-3p
- hsa-miR-148b-3p
- hsa-miR-150-5p
- hsa-miR-16-5p
- hsa-miR-17-3p
- hsa-miR-1827
- hsa-miR-195-5p
- hsa-miR-25-5p
- hsa-miR-26a-5p
- hsa-miR-30c-1-3p
- hsa-miR-30c-2-3p
- hsa-miR-3127-3p
- hsa-miR-3192-5p
- hsa-miR-3929
- hsa-miR-4252
- hsa-miR-4327
- hsa-miR-4478
- hsa-miR-4495
- hsa-miR-4537
- hsa-miR-4649-3p
- hsa-miR-4695-5p
- hsa-miR-4722-5p
- hsa-miR-4762-5p
- hsa-miR-4768-3p
- hsa-miR-4793-3p
- hsa-miR-485-5p
- hsa-miR-508-5p
- hsa-miR-548a-3p
- hsa-miR-548ag
- hsa-miR-548ai
- hsa-miR-548ar-3p
- hsa-miR-548az-3p
- hsa-miR-548ba
- hsa-miR-548e-3p
- hsa-miR-548f-3p
- hsa-miR-5582-3p
- hsa-miR-5692a
- hsa-miR-570-5p
- hsa-miR-605-5p
- hsa-miR-6512-3p
- hsa-miR-661
- hsa-miR-665
- hsa-miR-6720-5p
- hsa-miR-6731-5p
- hsa-miR-6749-3p
- hsa-miR-6756-3p
- hsa-miR-6788-5p
- hsa-miR-6808-5p
- hsa-miR-6814-5p
- hsa-miR-6832-3p
- hsa-miR-6840-3p
- hsa-miR-6849-3p
- hsa-miR-6878-5p
- hsa-miR-6884-5p
- hsa-miR-6893-5p
- hsa-miR-7160-5p
- hsa-miR-766-3p
- hsa-miR-7703
- hsa-miR-8085
- hsa-miR-888-5p
- hsa-miR-935
- hsa-miR-940

microRNA set: iron-sulfur cluster export from the mitochondrion (GO:0140466)
